Compounds and their targets, Probes & Drugs
Organism: Homo sapiens

PD191103: SCN9A (biochemical pActivity 4.52)
PD191341: SCN9A (biochemical pActivity 4.52)
PD191448: SCN9A (biochemical pActivity 4.52)
PD191460: SCN9A (biochemical pActivity 4.52)
PD191587: SCN9A (biochemical pActivity 4.54)
PD189597: SCN9A (biochemical pActivity 4.54; cellular pActivity 4.54)
PD192264: SCN9A (biochemical pActivity 4.54; cellular pActivity 4.54)
PD191578: SCN9A (biochemical pActivity 4.55); SCN3A (biochemical pActivity 5.1)
PD191553: SCN9A (biochemical pActivity 4.57)
PD190841: SCN9A (biochemical pActivity 4.59)
PD191249: SCN9A (biochemical pActivity 4.59)
PD191558: SCN9A (biochemical pActivity 4.59)
PD190300: SCN9A (biochemical pActivity 4.59; cellular pActivity 4.59)
PD190150: SCN9A (biochemical pActivity 4.6)
PD190365: SCN9A (biochemical pActivity 4.6)
PD191459: SCN9A (biochemical pActivity 4.6)
PD191353: SCN9A (biochemical pActivity 4.61)
PD190712: SCN9A (biochemical pActivity 4.62)
PD191346: SCN9A (biochemical pActivity 4.62)
PD191885: SCN9A (biochemical pActivity 4.62)
PD190992: SCN9A (biochemical pActivity 4.63)
PD190991: SCN9A (biochemical pActivity 4.64)
PD191615: SCN9A (biochemical pActivity 4.64); SCN3A (biochemical pActivity 4.74)
PD190711: SCN9A (biochemical pActivity 4.66)
PD190990: SCN9A (biochemical pActivity 4.66)
PD191609: SCN9A (biochemical pActivity 4.66); SCN3A (biochemical pActivity 4.57)
PD189605: SCN9A (biochemical pActivity 4.66; cellular pActivity 4.66)
PD191603: SCN9A (biochemical pActivity 4.68)
PD191583: SCN9A (biochemical pActivity 4.68); SCN4A (biochemical pActivity 4.52); SCN3A (biochemical pActivity 4.6)
PD189611: SCN9A (biochemical pActivity 4.68; cellular pActivity 4.68)
PD190327: SCN9A (biochemical pActivity 4.6; cellular pActivity 4.6)
PD191409: SCN9A (biochemical pActivity 4.7); SCN5A (biochemical pActivity 4.68); SCN3A (biochemical pActivity 4.55)
PD189609: SCN9A (biochemical pActivity 4.71; cellular pActivity 4.71)
PD191329: SCN9A (biochemical pActivity 4.72)
PD191611: SCN9A (biochemical pActivity 4.72); SCN3A (biochemical pActivity 4.6)
PD191567: SCN9A (biochemical pActivity 4.72); SCN3A (biochemical pActivity 4.6); SCN5A (biochemical pActivity 4.57)
PD192257: SCN9A (biochemical pActivity 4.72; cellular pActivity 4.72)
PD191352: SCN9A (biochemical pActivity 4.73)
PD190988: SCN9A (biochemical pActivity 4.74)
PD190989: SCN9A (biochemical pActivity 4.74)
